Organism: Mus musculus (genes given as human orthologs)
Source: ChEA3, literature ChIP-seq library
Content: genes bound by the factor in one published ChIP-seq study

Putative targets (982):
AAAS, ABCB8, ABHD12, ABHD4, ACAD11, ACAD8, ACER3, ACOT1, ACVR1B, ADAM8, ADAMTS19, ADAMTS5, ADCK5, ADCY8, ADGRB1, ADGRG6, ADM, ADRA1A, ADRA1D, ADRA2A, ADRA2B, ADRB1, ADRB2, ADRB3, AEBP2,
AEN, AGPAT4, AGPAT5, AK1, ALAD, ALCAM, ALDH4A1, ALOX5, ALX1, ALX3, ALX4, ANGPTL2, ANKK1, ANKRD9, ANXA8, APAF1, APRT, AR, ARHGAP28, ARHGAP35, ARL8A, ARMC9, ART3, ARX, ASCL1,
ASPH, ASS1, ASTL, ASTN2, ATF3, ATG9B, ATP5F1D, ATXN1, AVPI1, AXL, AZIN2, B3GNT7, BAHD1, BARHL2, BARX1, BARX2, BAX, BBC3, BCAN, BCL11A, BCL11B, BCL2, BCL2L10, BCOR, BET1L,
BHLHE22, BHLHE23, BHLHE41, BIN1, BIRC5, BLOC1S4, BMI1, BMP2, BMP6, BMPER, BRD2, BSX, BTG2, BTG3, C1QL1, C1QL2, CACHD1, CACNA1H, CACNB3, CAD, CALN1, CANX, CAPNS1, CAPZB, CARHSP1,
CASC3, CASQ2, CAV1, CBARP, CBLN1, CBLN2, CBX4, CBX8, CCBE1, CCDC122, CCDC60, CCN1, CCND2, CCNF, CCNG1, CCNI, CCR4, CD14, CD24, CD38, CD80, CDC34, CDC50B, CDH11, CDH22,
CDH8, CDK5R2, CDKN1A, CDKN1C, CDKN2A, CDKN2C, CDX2, CEBPA, CELF4, CERT1, CHCHD5, CHD9, CHRM3, CHRNE, CHST2, CIDEB, CITED2, CKAP2, CKMT1A, CLDN4, CLIC1, CLPP, CNGA3, CNNM4, COL12A1,
COL13A1, COL18A1, COL2A1, COL4A1, COL4A2, COMMD3, CORT, COX6B2, COX8BP, CPEB2, CPT1C, CPZ, CRHR1, CRIM1, CRLF1, CRYBA2, CSMD1, CSNK1G1, CTSD, CUX1, CXCL1, CXCR4, CXXC4, CYP1B1, CYP24A1,
CYP26A1, DACH1, DAGLA, DBX1, DCXR, DDIT4, DDIT4L, DDR1, DDX59, DEF6, DEPDC7, DET1, DGKA, DGKZ, DHH, DHX15, DHX35, DIABLO, DIO3, DISC1, DLK1, DLL4, DLX1, DLX2, DLX3,
DLX4, DLX5, DMBX1, DMRT1, DMRT2, DMRT3, DMRTA2, DNAJB5, DNAJC9, DNTT, DOK1, DPF3, DPP10, DPYD, DUOX2, DUSP15, DUSP2, DUSP4, DVL3, DYRK3, E2F7, EBF1, EBF2, EBF3, ECEL1,
EDA2R, EDARADD, EED, EFHD1, EFNA5, EFS, EGR2, EGR3, EI24, EMD, EMX1, EMX2, EN1, EN2, ENC1, ENG, ENPP1, EOMES, EPHA7, EPHB1, EPHX1, EPOR, EPS8, ERCC5, ESPN,
ESRP1, ESRRA, ESX1, ETV4, EVPL, EVX1, EVX2, EXOC4, EYA4, F8A1, FAS, FBN1, FBN2, FBXL3, FBXO34, FBXW7, FBXW9, FECH, FEV, FEZF2, FGF10, FGF16, FGF4, FGF5, FGF8,
FGF9, FGFR3, FLI1, FLRT2, FLT1, FMO3, FOS, FOSL1, FOXA1, FOXA2, FOXB1, FOXB2, FOXC1, FOXC2, FOXD1, FOXD2, FOXD3, FOXD4, FOXE1, FOXE3, FOXF2, FOXG1, FOXL1, FOXL2, FOXN1,
FOXO3, FOXQ1, FREM2, FRZB, FST, FTCD, FZD1, FZD10, FZD2, FZD6, FZD8, GAB1, GABPB1, GABRA5, GAD2, GADD45G, GALR1, GATA2, GATA3, GATA4, GATA5, GATA6, GBX2, GC, GCNT2,
GDF15, GDF6, GDF7, GDNF, GFER, GFI1, GFRA1, GFRA2, GFRA4, GGTA1P, GHSR, GJA1, GJB2, GLP1R, GLRX3, GNA13, GNA15, GNAL, GNAS, GNB1L, GPC1, GPC6, GPN3, GPR88, GPT,
GPX3, GRB10, GREM1, GRHL2, GRIA3, GRIA4, GRID1, GRIN2A, GRINA, GSC, GSE1, GSTZ1, GSX1, GTF3A, GTF3C1, GTSE1, H2AJ, H4C14, HAND1, HAND2, HCFC1R1, HELT, HERPUD2, HES7, HEY2,
HIVEP2, HLX, HMGA2, HMX1, HMX3, HNF1B, HOXA1, HOXA10, HOXA11, HOXA13, HOXA2, HOXA4, HOXA5, HOXA6, HOXA9, HOXB1, HOXB13, HOXB3, HOXB4, HOXB5, HOXB6, HOXB9, HOXC10, HOXC11, HOXC12,
HOXC13, HOXC5, HOXC6, HOXC8, HOXC9, HOXD1, HOXD10, HOXD11, HOXD12, HOXD13, HOXD4, HOXD9, HPCAL1, HPSE, HRK, HS3ST3A1, HS3ST3B1, HS3ST6, HS6ST2, HSD17B1, HSF4, HSPA2, HSPB8, HTR1A, HTR2C,
HTRA1, HYAL1, IER5L, IFT27, IGF2, IGF2BP3, IGFBP5, IGSF21, IHH, IKZF3, IL15, IL15RA, INA, INPP5B, INSM1, IRAK1BP1, IRF2, IRS4, IRX1, IRX2, IRX3, IRX5, ISL1, ISL2, ISLR2,
ITGAX, ITGB4, ITPKB, JMJD6, JPH1, JPH2, KCNA1, KCNA2, KCNC2, KCNG3, KCNIP2, KCNJ4, KCNK13, KCNK9, KCNQ5, KCTD8, KDM6B, KIF15, KLF9, KLHDC7A, KLHL26, KREMEN1, KREMEN2, KRT15, KRT18,
KRT33A, KRT35, KRT5, KRTAP3-2, LAGE3, LAMP3, LAPTM4A, LASP1, LATS2, LBX1, LCN8, LEF1, LEO1, LGALS3BP, LHX1, LHX2, LHX5, LHX6, LHX8, LHX9, LIF, LIN54, LMO2, LMX1A, LMX1B,
LONRF3, LOX, LPAR6, LRFN5, LRIG3, LRRTM1, LRTM1, LZIC, MAB21L1, MAB21L2, MAFA, MAFB, MAN2B1, MAP3K12, MAP3K9, MAPK8, MAPKAPK3, MAPRE3, MARCKSL1, MATN1, MBD6, MDGA2, MDM2, MEIS1, MEOX2,
MEPE, MESP2, METTL6, MFSD2A, MGAT5B, MGMT, MICAL3, MID1IP1, MIR449A, MIX23, MKX, MLLT3, MMP2, MMRN2, MNX1, MREG, MSX1, MSX2, MTHFD1, MYLK, NANOS1, NBL1, NCAPH, NDC1, NEFL,
NEFM, NELL1, NELL2, NEU3, NEUROD1, NEUROD2, NEUROG1, NEUROG2, NEUROG3, NFAM1, NFATC1, NFATC2, NFIA, NFIC, NFIL3, NHLH2, NKX1-2, NKX2-1, NKX2-2, NKX2-3, NKX2-5, NKX3-2, NKX6-1, NKX6-2, NME4,
NODAL, NOG, NOL4, NPAS3, NPEPPS, NPR3, NPSR1, NPTX1, NPY, NR2E1, NR2F1, NR2F2, NR4A2, NRARP, NRN1, NSG1, NSMAF, NTM, NTN1, NTN4, NTNG1, NTNG2, NTRK2, NTRK3, NUBP1,
NUCKS1, NUDCD2, NUDT18, OCIAD1, OGN, OLFM1, OLIG1, OLIG2, OLIG3, ONECUT1, ONECUT2, ONECUT3, OPCML, ORAI2, OSR1, OSR2, OTP, OTX1, OTX2, OVOL1, OVOL2, OXT, P2RX6, P2RY2, P2RY6,
PA2G4, PAPLN, PAPPA, PAQR9, PARP8, PARS2, PARVB, PAX1, PAX2, PAX3, PAX5, PAX6, PAX7, PAX8, PAX9, PBX3, PCDH1, PCDH10, PCDH17, PCDH7, PCDH8, PCDHGA10, PCDHGA9, PCDHGB6, PCDHGB7,
PCGF3, PCNT, PDCL, PDE10A, PDE7A, PDGFA, PDGFRA, PDLIM1, PDRG1, PDX1, PDZD7, PDZRN3, PELI2, PFDN4, PFDN5, PFDN6, PHLDA3, PHOX2B, PIDD1, PIGF, PITPNC1, PITX1, PITX2, PKNOX2, PKP1,
PLCD4, PLEKHH3, PLK2, PLOD2, PLPBP, PLPP3, PLTP, PLXDC2, PLXNA1, PLXND1, PMAIP1, PML, PMM1, PODXL, POLK, POLR3D, POU3F1, POU3F2, POU3F3, POU4F1, POU4F2, POU4F3, PPARD, PPIL3, PPM1L,
PPP1R3C, PPP2R2C, PPP3CB, PPP5C, PRDM16, PRDM6, PRDM8, PRKD2, PRKG1, PRMT1, PROX1, PRPH2, PRRX1, PSD2, PSRC1, PTF1A, PTGER3, PTGER4, PTGR3, PTHLH, PTK7, PTMA, PTP4A1, PTPRS, PTPRU,
PTPRVP, PWP2, RAB1A, RAB21, RAB3IL1, RABGEF1, RAD23B, RAP1GAP2, RAP2B, RARA, RASGRF1, RAX, RBCK1, RBM38, RBMY1A1, RBPJL, RCHY1, RELN, REPIN1, RETSAT, REV1, RFX4, RGL1, RGL3, RGS6,
RGS7BP, RHBDF2, RHBDL1, RHOD, RHOF, RIN1, RNF123, RNF144A, RNF144B, RNF38, RNF4, RNF41, ROPN1, RORA, RPH3AL, RPL19, RPL31, RPL9, RPRML, RPS19, RPS27L, RRM2, RSPO3, RSRC1, RTN4RL1,
RUNX1, RYBP, S1PR3, SAC3D1, SALL3, SAMD4A, SAP30BP, SATB1, SATB2, SBK1, SBSN, SCARF2, SCN3B, SCN4B, SCRN2, SCUBE3, SDC4, SEC14L3, SEMA5B, SEMA6A, SERPINE2, SESN2, SEZ6L, SFRP5, SGCB,
SGPP1, SGPP2, SGSM2, SH2B1, SH3BP1, SH3RF3, SHC3, SHH, SHKBP1, SHOX2, SIDT1, SIGLEC1, SIM1, SIM2, SIRPA, SIVA1, SIX1, SIX2, SIX3, SIX4, SIX6, SKIC8, SKOR1, SLC12A7, SLC12A8,
SLC19A2, SLC22A14, SLC22A6, SLC24A4, SLC25A21, SLC27A3, SLC2A4, SLC30A3, SLC31A2, SLC33A1, SLC35D3, SLC35E4, SLC38A2, SLC45A1, SLC66A3, SLIT2, SLITRK5, SMAD3, SMAD6, SMARCA2, SMPD4, SOBP, SORBS1, SORCS3, SORD,
SOWAHA, SOX11, SOX17, SOX18, SOX21, SOX7, SOX9, SP1, SP8, SP9, SPHK1, SPON1, SPON2, SPRYD4, SPSB4, SREBF1, SSTR1, ST14, ST3GAL1, STC2, STIMATE, STOX2, SULF2, SUSD4, SVOP,
SYNC, SYNM, TACO1, TAL1, TAP1, TBC1D1, TBR1, TBX1, TBX15, TBX18, TBX2, TBX20, TBX4, TBX5, TBXA2R, TCF21, TDRD6, TEF, TEK, TENM4, TFF3, TGFB2, TGFBR3, TGM1, THRB,
THYN1, TKFC, TLL1, TLX1, TLX2, TLX3, TMC8, TMED3, TMEM132E, TMEM14A, TMEM178A, TMEM43, TMEM59L, TMEM63B, TNFRSF10B, TNFRSF18, TNFRSF19, TPM1, TRAF3IP2, TRAF4, TRERF1, TRHDE, TRIB2, TRIM11, TRIM32,
TSHZ1, TSKU, TTLL6, TUBB4B, TUBB6, TWIST1, UBL3, UBTD1, ULK1, UNC5B, UNC5D, UNCX, UNK, USP27X, VAMP2, VAX1, VAX2, VGF, VGLL2, VIM, VSX2, VWC2, WARS1, WDR18, WDR35,
WHRN, WNT1, WNT10B, WNT11, WNT16, WNT3, WNT3A, WNT5A, WNT7B, WNT8A, WNT8B, WNT9A, WNT9B, WRAP73, WSCD1, WT1, YEATS2, YLPM1, ZBTB16, ZBTB7B, ZBTB7C, ZEB2, ZFP36L1, ZFP41, ZFPM2,
ZHX2, ZIC1, ZIC2, ZIC4, ZMAT3, ZMIZ1, ZNRF4

Experiment (factor, PMID, method, cell type, species): TP53 20018659 CHIPCHIP R1E MOUSE
